Gene set: Eye Inflammation MP:0001851
Species: Mus musculus
Database: Enrichr library MGI Mammalian Phenotype Level 4 2024
Set type: genes associated with a phenotype
Resource: http://www.informatics.jax.org/

Genes (21):
- Cap2 (cyclase associated actin cytoskeleton regulatory protein 2)
- Sptbn4 (spectrin beta, non-erythrocytic 4)
- Ostm1 (osteopetrosis associated transmembrane protein 1)
- Hr (Hr, lysine demethylase and nuclear receptor corepressor)
- Eda (ectodysplasin-A)
- Atf2 (activating transcription factor 2)
- Plg (plasminogen)
- Pxdn (peroxidasin)
- Kcna1 (potassium voltage-gated channel, shaker-related subfamily, member 1)
- Selp (selectin, platelet)
- Fasl (Fas ligand)
- Prph2 (peripherin 2)
- Sparc (secreted acidic cysteine rich glycoprotein)
- Fign (fidgetin)
- Sele (selectin, endothelial cell)
- Nfkbiz (nuclear factor of kappa light polypeptide gene enhancer in B cells inhibitor, zeta)
- Nipbl (NIPBL cohesin loading factor)
- Tgfb1 (transforming growth factor, beta 1)
- Aire (autoimmune regulator)
- Sh3pxd2b (SH3 and PX domains 2B)
- Ube3b (ubiquitin protein ligase E3B)
